adult olfactory receptor neuron Or2a
Drosophila melanogaster, Alliance of Genome Resources curated wild-type expression

Adult olfactory receptor neuron (ORN) that expresses Or2a (Benton et al., 2025). Its dendrite transduces signals from intermediate sensillum ai3 (Benton et al., 2025). Its axon innervates antennal lobe glomerulus DA4, bilaterally (Benton et al., 2025). It develops from an Nab precursor (Benton et al., 2025). There are around 20 of these cells on each side (Grabe et al., 2016; Benton et al., 2025).

Identifier: FBbt:00067001
Synonyms: adult ORN Or2a; odorant receptor neuron Or2a; ORN (Or2a); ORN ai3b; ORN at3A; ORN_DA4m
Parent terms: is a antennal olfactory receptor neuron of intermediate sensillum; is a bilateral antennal lobe receptor neuron

Genes expressed here (2):
- rn (rotund): (adult stage, in situ reporter) PMID:24268416
- Or2a (Odorant receptor 2a): (adult stage, in situ reporter) PMID:16139208; (adult stage, RNA in situ) PMID:16139208
